# Adjuvant Peptide

Organism: Homo sapiens
Source: DSigDB
Evidence: ChEMBL activity

Targets (1):
- NOD2 (nucleotide binding oligomerization domain containing 2)
